Transcription factor: VAX1 (ventral anterior homeobox 1)
Species: Homo sapiens
Database: ChEA3 tissue library, osteoblast
Content: genes co-expressed with the factor in samples of this tissue

Co-expressed genes (300):
FRG2MP, RP11-59E19.3, HAO1, RP11-93L14.1, PPP2R2C, OR4D10, SIGLEC6, IL36A, MTND1P2, KLF2P3, RP11-299H22.3, CYLC1, MTATP6P31, OR4C15, RP11-131O15.2, OOSP2, NLRP5, HCN4, ODAPH, CYP11B2, GUCA1C, OR52A4P, SOD1P2, RP11-360O19.1, KCNA3,
AC097463.1, KCNA2, MORC1, RPL17P12, NXNP1, SOD1P3, CUBNP2, SPRR2A, MEMO1P4, MTCO3P24, AC063976.2, ENTHD1, VDAC1P10, RP13-977E11.1, TRIM51HP, CEACAM7, SPANXN3, RP11-354K4.1, C3orf85, OR9I2P, HTR2C, RP11-104H15.12, PLPP2, AKR1C5P, NETO1,
RP11-747H12.1, SLCO2B1, CFL1P7, CTD-2309H9.4, GSTA11P, QTRT1P1, RP11-790I12.4, TRBV24OR9-2, FCER1A, AC009518.3, RAP1GAP, THEM7P, DCDC2C, FBXL16, SOX17, OOSP1, IL36B, CLEC19A, AC063979.1, ALG1L14P, APOOP4, ARF4P4, ASH2LP1, B4GALNT2P1, BNIP3P23,
CCNHP1, CFTRP1, CTD-2049O17.1, MRPS35P2, MTCYBP11, NDUFS5P2, OR13C5, OR2L6P, OR2V1, OR5H7P, RBM48P1, RP11-210L7.1, RP11-265D20.1, RP11-325O24.1, RP11-342A23.1, RP11-440D17.2, RP11-585K6.2, RP11-856M7.7, MTND4P5, AC018512.1, RP11-84O12.3, RP11-383B24.3, IL36RN, TRBV30, VIPR1,
PGAM1P1, RPL23AP44, POTEA, SCG5, HSPD1P14, TFEC, TM4SF19, MUC7, OR4A16, AC009237.8, CNOT4P1, RP11-419M24.4, EPHX4, MTHFD2P3, RP1-34L19.1, ADAMDEC1, RP11-521D12.4, SLC25A18, IL1RAPL2, PNLIPRP3, ABLIM3, SERPINA9, RP11-407A16.1, RP11-178H8.3, OR13G1,
SLC7A14, CNR2, MIR9-1HG, KRTAP10-7, DBX1, ADAP1, CEACAMP7, AC010731.4, RP1-253B10.1, RP11-261B23.1, IMMP1LP2, PLD6, KIF1A, RP5-1057J7.1, SLCO1A2, ANKS4B, DIRC1, SCIN, SIGLEC9, KRTAP2-4, CXCL9, PCLO, CTD-2320J21.1, FABP6, CHST5,
SDK2, MAPK8IP2, TSPAN10, COL11A2P1, SERPINB2, SLC45A2, SLC17A6, CEACAMP11, SLC25A3P1, NIFKP4, ANKRD34B, TRPC2, RPL5P7, IFNK, TREML4, KCTD4, RSL24D1P9, CEACAMP10, RP11-473P24.2, RP11-151H2.1, ADGRF2P, TMEM154, FEV, ABCB10P3, CDHR1,
AC083899.1, FFAR2, SPMIP5, SUPT20HL2, KB-1980E6.2, ADGRB1, PHACTR1, TUBBP5, RP11-529A4.4, AMBN, CPB1, SYT3, SMCO3, BMX, RP4-631H13.5, AIFM1P1, CAMK2B, GRIA4, RP11-241F15.9, RPS2P45, NAP1L2, GCNT3, DPP6, RP11-109G23.1, NOVA2,
LILRA5, GRM5, MINAR2, P2RY10, TBC1D30, GRM8, CLCA4, VTCN1, SELP, KLK6, SEZ6, EIF3EP2, ELAVL3, NANOGP7, EEF1A1P31, SIGLEC18P, ZPR1P1, CYCSP35, LRRN3, SLC6A13, TKTL1, MYH14, MTHFD2P1, SLC6A12, FTH1P6,
AC073387.2, GDPD1, CXADR, CTD-2028E8.1, TRIM72, AC008686.1, KRTAP10-4, ABC7-42418200C9.1, TLR12P, AC073135.7, SEPTIN14P13, SEPTIN14P3, SEPT14P9, CD177, DUX4L35, TTYH1, VCX, AC023347.2, RP11-766F14.2, UNC79, CCR8, GREB1, LIPH, PHB1P4, RP11-203F10.1,
RP11-497J7.4, SCUBE1, ST8SIA5, IFNL4, C13orf42, SERPINA12, SHANK1, SUPT20HL1, PINK1, ITGA2, DDX39BP2, DPYS, RIPPLY3, KRT43P, CYB561A3, DOCK8, CD163L1, ENAM, GSTT4, SRD5A2, HMGB3P8, ANKEF1, QPCTL, HORMAD2, RP11-794P6.2,
AC009237.17, AC009238.7, NTMT2, FAM174B, NR3C2, RALA, FOLR3, RXFP3, AQP12B, TMEM132E, PGBD4, EFR3B, CIMIP1, KRT127P, GCM1, RP11-126O22.5, BPIFB1, KLHL1, BEX1, AGBL4, SLC19A3, SRMP1, PEBP1, KRT2, OR56A7P
